rod photoreceptor outer segment (GO:0120200)
Mus musculus, miEAA, GO Annotations indirect mature

microRNAs (6):
mmu-miR-1192, mmu-miR-10a-5p, mmu-miR-139-5p, mmu-miR-3076-3p, mmu-miR-495-3p, mmu-miR-654-5p
